Organism: Aspergillus nidulans FGSC A4
Source: Gene Ontology annotations
Aspect: biological process
Evidence codes: IBA biological aspect of ancestor; IEA electronic annotation

Genes annotated directly (2):
- ANIA_06993 (xanthine phosphoribosyltransferase): involved in, IBA
- ANIA_08872 (uncharacterized protein): involved in, IEA

GO term: IMP salvage
Any process which produces inosine monophosphate from derivatives of it, without de novo synthesis.
Identifier: GO:0032264
Parent terms: is a IMP biosynthetic process; is a purine ribonucleotide salvage
